NuA4 histone acetyltransferase complex
Nakaseomyces glabratus CBS 138, Gene Ontology annotations

A complex having histone acetylase activity on chromatin, as well as ATPase, DNA helicase and structural DNA binding activities. The complex is thought to be involved in double-strand DNA break repair. Subunits of the human complex include HTATIP/TIP60, TRRAP, RUVBL1, BUVBL2, beta-actin and BAF53/ACTL6A. In yeast, the complex has 13 subunits, including the catalytic subunit Esa1 (homologous to human Tip60).

Identifier: GO:0035267
Synonyms: TIP60 histone acetylase complex; TIP60 histone acetyltransferase complex
Parent terms: is a H4/H2A histone acetyltransferase complex
Aspect: cellular component
Evidence codes: IEA electronic annotation

Genes annotated directly (2):
- CAGL0B04609g: part of, IEA
- CAGL0M03201g: part of, IEA
